Pathway: IL6
Species: Homo sapiens
Database: NetPath, Enrichment Map gene sets

Genes (58):
- BAD (BCL2 associated agonist of cell death)
- BMX (BMX non-receptor tyrosine kinase)
- BTK (Bruton tyrosine kinase)
- CBL (Cbl proto-oncogene)
- CD40 (CD40 molecule)
- CDK9 (cyclin dependent kinase 9)
- CREBBP (CREB binding lysine acetyltransferase)
- EIF2A (eukaryotic translation initiation factor 2A)
- EIF4E (eukaryotic translation initiation factor 4E)
- EIF4EBP1 (eukaryotic translation initiation factor 4E binding protein 1)
- EP300 (EP300 lysine acetyltransferase)
- ERBB2 (erb-b2 receptor tyrosine kinase 2)
- ERBB3 (erb-b2 receptor tyrosine kinase 3)
- FGR (FGR proto-oncogene, Src family tyrosine kinase)
- FOS (Fos proto-oncogene, AP-1 transcription factor subunit)
- FOXO1 (forkhead box O1)
- FOXO3 (forkhead box O3)
- FOXO4 (forkhead box O4)
- FYN (FYN proto-oncogene, Src family tyrosine kinase)
- GAB2 (GRB2 associated binding protein 2)
- GRB2 (growth factor receptor bound protein 2)
- GSK3B (glycogen synthase kinase 3 beta)
- HDAC1 (histone deacetylase 1)
- HSPB1 (heat shock protein family B (small) member 1)
- IL6 (interleukin 6)
- IL6R (interleukin 6 receptor)
- IL6ST (interleukin 6 cytokine family signal transducer)
- JAK1 (Janus kinase 1)
- JUN (Jun proto-oncogene, AP-1 transcription factor subunit)
- LYN (LYN proto-oncogene, Src family tyrosine kinase)
- MAP2K1 (mitogen-activated protein kinase kinase 1)
- MAP2K2 (mitogen-activated protein kinase kinase 2)
- MAP2K4 (mitogen-activated protein kinase kinase 4)
- MAP2K6 (mitogen-activated protein kinase kinase 6)
- MAP3K7 (mitogen-activated protein kinase kinase kinase 7)
- MAPK1 (mitogen-activated protein kinase 1)
- MAPK14 (mitogen-activated protein kinase 14)
- MAPK3 (mitogen-activated protein kinase 3)
- MAPK8 (mitogen-activated protein kinase 8)
- NCOA1 (nuclear receptor coactivator 1)
- NFKB1 (nuclear factor kappa B subunit 1)
- NLK (nemo like kinase)
- PIK3R1 (phosphoinositide-3-kinase regulatory subunit 1)
- PIK3R2 (phosphoinositide-3-kinase regulatory subunit 2)
- PLCG1 (phospholipase C gamma 1)
- PTK2B (protein tyrosine kinase 2 beta)
- PTPN11 (protein tyrosine phosphatase non-receptor type 11)
- RAC1 (Rac family small GTPase 1)
- RB1 (RB transcriptional corepressor 1)
- RPS6KB1 (ribosomal protein S6 kinase B1)
- SGK1 (serum/glucocorticoid regulated kinase 1)
- SHC1 (SHC adaptor protein 1)
- SOCS3 (suppressor of cytokine signaling 3)
- STAT1 (signal transducer and activator of transcription 1)
- STAT3 (signal transducer and activator of transcription 3)
- STAT5B (signal transducer and activator of transcription 5B)
- TYK2 (tyrosine kinase 2)
- VAV1 (vav guanine nucleotide exchange factor 1)
